Organism: Schizosaccharomyces pombe
Source: PomBase single-locus phenotype annotations

Genes whose perturbation gives this phenotype (2):
- rec12 (DNA topoisomerase type II (DSB-forming) Rec12/Spo11): rec12delta (deletion, Flow cytometry data) PMID:10888871
- moa1 (meikin): moa1delta (deletion, cell growth assay) PMID:16303567

Phenotype: decreased rate of premeiotic DNA replication
A cellular process phenotype in which the rate, or speed, of premeiotic DNA replication is decreased.
Identifier: FYPO:0003537
Synonyms: reduced rate of premeiotic DNA replication
Parent terms: is a decreased rate of DNA replication
